Disease: Intracranial Astrocytoma
Species: Homo sapiens
Database: DisGeNET, all sources
UMLS: C0750936
Class: Neoplastic Process

Score 0.3 or more (25):
ACVR1 AR BRAF ESR1 ESR2 FGFR1 HGF HIF1A KRAS MET MMP3 MMP9 NF1 NOTCH1 NOTCH2 NTRK2 PTPN11 NCOA3 LATS1 NDRG1 DLL3 HEY1 HEY2 LATS2 KIAA1549

Score 0.1 to 0.3 (1):
- TP53 (tumor protein p53)
